visceral heterotaxy 14
Mus musculus, Alliance of Genome Resources disease annotations

A visceral heterotaxy that has material basis in homozygous or compound heterozygous mutation in the C1ORF127 gene on chromosome 1p36.

Identifier: DOID:0061123
Synonyms: HETEROTAXY, VISCERAL, 14, AUTOSOMAL; HTX14
Parent terms: is a Visceroatrial Heterotaxy, Autosomal Recessive
Evidence codes: IEA electronic annotation

Associated genes (1):
- Ciroz (ciliated left-right organizer protein containing ZP-N domains): implicated via orthology, IEA based on CIROZ (Hsa)
